# TRMT2A

Organism: Homo sapiens
Source: Enrichr library BioPlex 2017
Set type: proteins that physically interact with the named protein or belong to its complex
Resource: http://bioplex.hms.harvard.edu/

Genes (25):
- PPP6R3 (protein phosphatase 6 regulatory subunit 3)
- PASK (PAS domain containing serine/threonine kinase)
- THNSL1 (threonine synthase like 1)
- ACOT9 (acyl-CoA thioesterase 9)
- PPP6R1 (protein phosphatase 6 regulatory subunit 1)
- ERBIN (erbb2 interacting protein)
- SF3A1 (splicing factor 3a subunit 1)
- USP47 (ubiquitin specific peptidase 47)
- TARBP2 (TARBP2 subunit of RISC loading complex)
- PPP2R2D (protein phosphatase 2 regulatory subunit Bdelta)
- ANKRD52 (ankyrin repeat domain 52)
- ASAH1 (N-acylsphingosine amidohydrolase 1)
- ANKRD28 (ankyrin repeat domain 28)
- SSB (small RNA binding exonuclease protection factor La)
- ANKHD1-EIF4EBP3 (ANKHD1-EIF4EBP3 readthrough)
- PRMT7 (protein arginine methyltransferase 7)
- ANKRD44 (ankyrin repeat domain 44)
- FEZ2 (fasciculation and elongation protein zeta 2)
- DMAC2L (distal membrane arm assembly component 2 like)
- PPP6R2 (protein phosphatase 6 regulatory subunit 2)
- ANKRD17 (ankyrin repeat domain 17)
- SMARCAD1 (SNF2 related chromatin remodeling ATPase with DExD box 1)
- DICER1 (dicer 1, ribonuclease III)
- PBK (PDZ binding kinase)
- SF3A3 (splicing factor 3a subunit 3)
